microRNA family: miR-154-3p/487-3p
Species: Homo sapiens
Database: TargetScan Human 7.2
Method: predicted from conserved seed matches in 3' UTRs; 8mer sites are usually the strongest, then 7mer-m8 and 7mer-A1

Predicted targets whose best site is 7mer-a1 (32):
- APC (APC regulator of Wnt signaling pathway)
- ASIC1 (acid sensing ion channel subunit 1)
- CDH6 (cadherin 6)
- CTDSPL2 (CTD small phosphatase like 2)
- DNMT3A (DNA methyltransferase 3 alpha)
- DYRK2 (dual specificity tyrosine phosphorylation regulated kinase 2)
- EIF2B2 (eukaryotic translation initiation factor 2B subunit beta)
- FYTTD1 (forty-two-three domain containing 1)
- GPR26 (G protein-coupled receptor 26)
- GRIN2A (glutamate ionotropic receptor NMDA type subunit 2A)
- JAKMIP3 (Janus kinase and microtubule interacting protein 3)
- KCMF1 (potassium channel modulatory factor 1)
- KLF12 (KLF transcription factor 12)
- LRP4 (LDL receptor related protein 4)
- MAP2K6 (mitogen-activated protein kinase kinase 6)
- MARCHF3 (membrane associated ring-CH-type finger 3)
- MBD5 (methyl-CpG binding domain protein 5)
- MEX3A (mex-3 RNA binding family member A)
- MTMR3 (myotubularin related protein 3)
- NPEPPS (aminopeptidase puromycin sensitive)
- PCGF3 (polycomb group ring finger 3)
- RANBP2 (RAN binding protein 2)
- RASGRP1 (RAS guanyl releasing protein 1)
- RBM7 (RNA binding motif protein 7)
- RPRD1A (regulation of nuclear pre-mRNA domain containing 1A)
- SEC23IP (SEC23 interacting protein)
- SEPTIN7 (septin 7)
- SHISA9 (shisa family member 9)
- SREK1 (splicing regulatory glutamic acid and lysine rich protein 1)
- TASOR2 (transcription activation suppressor family member 2)
- TBX18 (T-box transcription factor 18)
- UBQLN2 (ubiquilin 2)

Predicted targets whose best site is 7mer-m8 (72):
- ZNF638 (zinc finger protein 638)
- KDM6A (lysine demethylase 6A)
- WIPF2 (WAS/WASL interacting protein family member 2)
- FOSL2 (FOS like 2, AP-1 transcription factor subunit)
- RPP14 (ribonuclease P/MRP subunit p14)
- SOX9 (SRY-box transcription factor 9)
- PRPF40A (pre-mRNA processing factor 40A)
- COL13A1 (collagen type XIII alpha 1 chain)
- CNTNAP5 (contactin associated protein family member 5)
- DOCK4 (dedicator of cytokinesis 4)
- TMF1 (TATA element modulatory factor 1)
- YTHDC1 (YTH N6-methyladenosine RNA binding protein C1)
- PPARGC1A (PPARG coactivator 1 alpha)
- GPC6 (glypican 6)
- TOP1 (DNA topoisomerase I)
- SLC25A16 (solute carrier family 25 member 16)
- PURA (purine rich element binding protein A)
- GATAD2B (GATA zinc finger domain containing 2B)
- ARHGAP20 (Rho GTPase activating protein 20)
- ELAVL2 (ELAV like RNA binding protein 2)
- ENY2 (ENY2 transcription and export complex 2 subunit)
- SLC5A3 (solute carrier family 5 member 3)
- CPE (carboxypeptidase E)
- PANK3 (pantothenate kinase 3)
- ARHGAP26 (Rho GTPase activating protein 26)
- FMR1 (fragile X messenger ribonucleoprotein 1)
- SUPT3H (SPT3 homolog, SAGA and STAGA complex component)
- RWDD2B (RWD domain containing 2B)
- RHOA (ras homolog family member A)
- MEGF9 (multiple EGF like domains 9)
- TFDP2 (transcription factor Dp-2)
- CUL4B (cullin 4B)
- RNF44 (ring finger protein 44)
- CSMD3 (CUB and Sushi multiple domains 3)
- HCN1 (hyperpolarization activated cyclic nucleotide gated potassium channel 1)
- ILRUN (inflammation and lipid regulator with UBA-like and NBR1-like domains)
- TENT2 (terminal nucleotidyltransferase 2)
- RBMS1 (RNA binding motif single stranded interacting protein 1)
- ZER1 (zyg-11 related cell cycle regulator)
- RUNX1T1 (RUNX1 partner transcriptional co-repressor 1)
- ZFP36L2 (ZFP36 like 2 zinc finger CCCH-type)
- RNF220 (ring finger protein 220)
- RNF38 (ring finger protein 38)
- UBE2Q1 (ubiquitin conjugating enzyme E2 Q1)
- AZIN1 (antizyme inhibitor 1)
- SERBP1 (SERPINE1 mRNA binding protein 1)
- TMEM184B (transmembrane protein 184B)
- CHSY1 (chondroitin sulfate synthase 1)
- GCLM (glutamate-cysteine ligase modifier subunit)
- ZBTB7C (zinc finger and BTB domain containing 7C)
- SPRED2 (sprouty related EVH1 domain containing 2)
- ZNF831 (zinc finger protein 831)
- ZMYM4 (zinc finger MYM-type containing 4)
- AL035425.2
- FAM13A (family with sequence similarity 13 member A)
- ROCK1 (Rho associated coiled-coil containing protein kinase 1)
- RC3H1 (ring finger and CCCH-type domains 1)
- VAPB (VAMP associated protein B and C)
- HSD17B12 (hydroxysteroid 17-beta dehydrogenase 12)
- AP3D1 (adaptor related protein complex 3 subunit delta 1)
- CCNT2 (cyclin T2)
- FSTL4 (follistatin like 4)
- FOXK1 (forkhead box K1)
- SNX6 (sorting nexin 6)
- ABCG2 (ATP binding cassette subfamily G member 2 (JR blood group))
- DNAJA1 (DnaJ heat shock protein family (Hsp40) member A1)
- TNPO1 (transportin 1)
- MEIS1 (Meis homeobox 1)
- HUNK (hormonally up-regulated Neu-associated kinase)
- CREBRF (CREB3 regulatory factor)
- NSMCE4A (NSE4A component of SMC5/6 complex)
- CTTN (cortactin)

Predicted targets whose best site is 8mer (70):
ABTB2, ABTB3, AFDN, ALG14, AMD1, ANKS1B, AP1AR, ARID2, ASAP2, ATP11C, ATXN3, BMI1, C6orf120, CALU, CAMSAP1, CHKA, CNKSR3, CNR1, COMMD3-BMI1, CRNKL1, DYRK1A, EVI5, FOXN3, GAREM1, GNAI3,
GPM6A, GPR155, HECW2, ITGA8, LHX9, LNPEP, MAGI2, MLLT3, MTMR10, NLK, ORMDL1, PAQR3, PDE10A, PDE4D, PDHX, PDZD2, PIAS1, PPM1A, PUM2, RAB4A, REPS2, RGS14, SELENOI, SEMA3C, SINHCAF,
SIRT1, SMAD7, SP3, ST6GAL2, STIM2, STK35, STYX, TEAD1, TMEM178B, TMEM248, TRIB2, TXLNG, USP27X, VTI1B, WLS, YPEL4, ZCCHC2, ZEB2, ZNF281, ZYG11A
